microRNA set: RNF166
Species: Homo sapiens
Database: miEAA, miRTarBase mature

microRNAs (4):
- hsa-miR-4660
- hsa-miR-7977
- hsa-miR-6820-5p
- hsa-miR-6736-3p
